Organism: Saccharomyces cerevisiae S288C
Source: Saccharomyces Genome Database phenotype annotations

Genes whose perturbation gives this phenotype (2):
- KRE6 (beta-glucan synthesis-associated protein KRE6): conditional, classical genetics, permissive temperature (25°C), increased resistance with an IC50 of 101.732 ± 1.006 μg/ml compared to 9.602 ± 0.558 μg/ml in wt cel PMID:35019680
- SKN1 (beta-glucan synthesis-associated protein SKN1): conditional, classical genetics, permissive temperature (25°C), slight but significant resistance with an IC50 of 12.516 ± 0.467 μg/ml compared to 9.602 ± 0.558 μg/ PMID:35019680; null, classical genetics, slight but significant resistance with an IC50 of 11.894 ± 0.225 μg/ml compared to 9.602 ± 0.558 μg/ PMID:35019680

Phenotype: resistance to chemicals: increased (jervine)
Parent terms: is a resistance to chemicals: increased
